Organism: Homo sapiens
Source: miEAA, NPInter precursor

microRNAs (1):
hsa-mir-320a

microRNA set: ABLIM1
